myopathy with extrapyramidal signs
Rattus norvegicus, Rat Genome Database disease ontology annotations

A myopathy characterized by early childhood onset of proximal muscle weakness, with development of progressive extrapyramidal motor signs in most patients, and learning disabilities that has material basis in compound heterozygous or homozygous mutation in the MICU1 gene on chromosome 10q22.1.

Identifier: DOID:0111335
Synonyms: MICU1-RELATED CONDITION; MICU1-RELATED DISORDERS; MPXPS; proximal myopathy with extrapyramidal signs
Parent terms: is a autosomal recessive disease; is a myopathy; is a Muscle Weakness
Evidence codes: ISO sequence orthology

Genes annotated directly (1):
- Micu1 (mitochondrial calcium uptake 1): ISO from OMIM; ISO from ClinVar PMID:16199547
